Organism: Mus musculus
Source: Gene Ontology annotations
Aspect: biological process
Evidence codes: IEA electronic annotation; ISO sequence orthology

Genes annotated directly (1):
- Btk (Bruton agammaglobulinemia tyrosine kinase): involved in, ISO; IEA

GO term: monocyte proliferation
The expansion of a monocyte population by cell division.
Identifier: GO:0061516
Parent terms: is a leukocyte proliferation
